ZBTB41 (zinc finger and BTB domain containing 41)
Homo sapiens, ChEA3 tissue library, brain

Content: genes co-expressed with the factor in samples of this tissue

Co-expressed genes (300):
PJA2, ARHGAP5, CLASP2, CSRNP3, TRIM2, AKT3, USP32, RLIM, ANK2, FUT9, WDFY3, AKAP11, PPM1A, ATP6V1A, ARHGEF12, ZDBF2, HIPK3, ZYG11B, MAP2, HERC1, EPS15, NBEA, LMBRD2, RUFY3, NRXN1,
FEM1B, TMOD2, GUCY1A2, VPS13C, BLTP1, DDX6, FAM169A, GRIA2, ADGRB3, RALGAPA1, DNAJB14, PCDH9, TAOK1, MYO5A, TMEM170B, DST, CPEB4, JMY, SERINC1, CAMSAP2, RTN4, LSAMP, STXBP5, RGPD6, KIF5C,
PDE4DIP, RIMS1, HECTD1, MATR3, NCKAP1, MYO9A, DCLK1, PRKAR1A, CADM2, BIRC6, RABGAP1L, SGIP1, PSD3, LONRF2, CNTN1, NF1, KLHL24, SLC8A1, LYST, UBR3, OPA1, BMPR2, LRRC7, LRRTM2, MYCBP2,
CACNA2D1, SECISBP2L, ATP8A1, ARHGAP21, RELCH, SPTBN1, DGKI, SPAG9, SCN1A, PREPL, SCN2A, LRP1B, CHL1, RB1CC1, PTPN4, KPNA5, OXR1, DNM3, TNIK, NEGR1, FRRS1L, FAM199X, CLCN3, ZNF483, PAK3,
LNPEP, CLIP4, CACNB4, PLCG2, PRKACB, CDKL5, DLG2, NALCN, ZMYM2, CCSAP, ANK3, WDR47, FRY, REPS2, DMXL2, SYT16, GRIN2B, EIF4A2, TRIM23, ATP2B1, SMARCA2, ADGRL3, ARHGAP20, PTPN11, GABRA2,
SLC4A10, RAPGEF2, VPS13D, PEG3, ATXN1, RAB3C, SUB1, KIF3A, ARFGEF3, G3BP2, BTBD1, UHMK1, ATP9A, DOCK4, SORL1, SAMD12, NRSN1, ZDHHC17, SNX13, RAP2A, HIVEP2, VCPIP1, SCN3A, LPGAT1, NTRK3,
SEPTIN7, GABRA4, ERBB4, ACSL3, RGS7BP, GPRASP1, SLC7A14, STXBP5L, FAT3, CHIC1, CYLD, NAV3, TRHDE, KIDINS220, SYT11, ZNF25, PPP1R9A, SYNE1, SACS, ARAP2, KCNQ3, GRM5, SMARCA5, KIF1B, BRAF,
PDP1, OSBPL8, SLC24A2, APC, SHC3, FRMPD4, ST8SIA3, SLC25A46, TTLL7, DOK6, VPS13A, ABCA5, UNC80, ADAM22, CEP170, RANBP2, SORBS1, NR1D2, FBXW7, PCNX1, ANKRD36BP2, MAN1A2, MAPK1, ARHGEF9, ZNF91,
MACF1, ATRNL1, PLCB1, MBNL2, GRIK2, CSMD3, PIKFYVE, CACNA1E, EXOC6B, PEX5L, KCTD16, CLTC, RYR2, ERBIN, AP000769.1, PCLO, GRIA3, CDK14, RAB6A, UNC13C, ATP8A2, PLPPR4, INPP4A, SPTAN1, CLVS2,
HECW2, GLS, PDE4D, NDUFS1, DOP1A, MAP3K5, CPEB2, GABRB2, CCDC88A, EPHA6, PCDH10, NAPG, PTPRM, DZIP3, NFAT5, MAPK10, LANCL1, IL6ST, DYNC1H1, OGA, MRTFB, PICALM, ADD3, PGM2L1, ZNF638,
CREBRF, PPFIA2, TRAPPC6B, NR3C2, PLCL1, KCNMA1, NBAS, SLC2A13, KCNH5, SMG1, TULP4, AKAP6, KIFAP3, MTMR7, NECAP1, C2CD5, TIPARP, MICU3, SRPK2, GRIN2A, FAM171B, EDEM3, USP9X, RORA, MON2,
DNAJC6, PURA, CALM1, GABRG1, CPEB3, PGAP1, CNKSR2, USP33, DMD, AMER2, TMEM106B, PNMA2, SESN3, TMEM132B, LRFN5, BTBD8, AFF4, MIB1, CDK17, SPRED1, C11orf87, TTN, MEF2C, OGFRL1, LIFR
